TG(16:1(9Z)/20:5(5Z,8Z,11Z,14Z,17Z)/18:4(6Z,9Z,12Z,15Z))
Homo sapiens, Harmonizome dataset HMDB Metabolites of Enzymes

Link: http://www.hmdb.ca/metabolites/HMDB49001
Set type: metabolite
Association: protein-metabolite associations by manual literature curation
Measurement: association by literature curation

Genes (34):
- APOA4 (apolipoprotein A4)
- DGAT1 (diacylglycerol O-acyltransferase 1)
- APOC3 (apolipoprotein C3)
- MTTP (microsomal triglyceride transfer protein)
- MOGAT3 (monoacylglycerol O-acyltransferase 3)
- LIPF (lipase F, gastric type)
- CETP (cholesteryl ester transfer protein)
- LIPE (lipase E, hormone sensitive type)
- LPL (lipoprotein lipase)
- CPT1B (carnitine palmitoyltransferase 1B)
- SLC27A1 (solute carrier family 27 member 1)
- PNLIPRP2 (pancreatic lipase related protein 2 (gene/pseudogene))
- LIPC (lipase C, hepatic type)
- APOB (apolipoprotein B)
- LIPG (lipase G, endothelial type)
- CES1 (carboxylesterase 1)
- LIPA (lipase A, lysosomal acid type)
- CD36 (CD36 molecule (CD36 blood group))
- P4HB (prolyl 4-hydroxylase subunit beta)
- PNLIP (pancreatic lipase)
- CPT1A (carnitine palmitoyltransferase 1A)
- PNPLA4 (patatin like domain 4, phospholipase and triacylglycerol lipase)
- MOGAT2 (monoacylglycerol O-acyltransferase 2)
- DGAT2 (diacylglycerol O-acyltransferase 2)
- CEL (carboxyl ester lipase)
- APOA1 (apolipoprotein A1)
- PNPLA3 (patatin like domain 3, 1-acylglycerol-3-phosphate O-acyltransferase)
- CPT2 (carnitine palmitoyltransferase 2)
- PNLIPRP1 (pancreatic lipase related protein 1)
- APOE (apolipoprotein E)
- MOGAT1 (monoacylglycerol O-acyltransferase 1)
- APOA5 (apolipoprotein A5)
- MGLL (monoglyceride lipase)
- PLB1 (phospholipase B1)
